Gene list: Lissencephaly
Species: Homo sapiens
Database: Harmonizome dataset ClinVar Gene-Phenotype Associations 2025
Description: A congenital nervous system abnormality characterized by the absence of folds in the cerebral cortex and caused_by defective neuronal migration during the 12th to 24th weeks of gestation. (Human Disease Ontology, DOID_0050453)
Set type: phenotype
Association: gene-phenotype associations by crowd-sourced curation
Measurement: genetic association by literature curation

Genes (17):
PLN ARTN TUBB2B RELN MACF1 ACTG1 DYNC1H1 TMTC3 CPAP ASPM KATNB1 NDE1 CEP85L DCX PAFAH1B1 TUBA1A MYH11
